Organism: Schizosaccharomyces pombe
Source: Gene Ontology annotations
Aspect: molecular function
Evidence codes: EXP inferred from experiment; IDA direct assay; IEA electronic annotation; ISS sequence or structural similarity

Genes annotated directly (1):
- trt1 (telomerase reverse transcriptase Trt1): enables, EXP PMID:24793650; IEA

Genes annotated directly: enables, IEA (4):
cdc1, kpa1, pog1, pol4

Genes annotated directly: enables, ISS; IEA (4):
- cdc20
- cdc6
- pol1
- rev3

Shown not to apply (1):
- cid13: enables, IDA PMID:12062100

Further genes annotated to more specific terms (5):
rev7, eso1, cdm1, rev1, cdc27

GO term: DNA polymerase activity
Catalysis of the reaction: a 2'-deoxyribonucleoside 5'-triphosphate + DNA(n) = diphosphate + DNA(n+1).
Identifier: GO:0034061
Parent terms: is a nucleotidyltransferase activity; is a catalytic activity, acting on DNA
Child terms with annotated genes: DNA-directed DNA polymerase activity (13); RNA-directed DNA polymerase activity (1)
